# hsa-miR-639

Organism: Homo sapiens
Source: DIANA-TarBase v9

Targets supported by Luciferase Reporter Assay (1):
CDKN1A

Targets supported by PAR-CLIP (18):
- USH2A (usherin)
- CHD2 (chromodomain helicase DNA binding protein 2)
- RTL8A (retrotransposon Gag like 8A)
- NR6A1 (nuclear receptor subfamily 6 group A member 1)
- RPL37A (ribosomal protein L37a)
- PAFAH1B2 (platelet activating factor acetylhydrolase 1b catalytic subunit 2)
- ZNF503 (zinc finger protein 503)
- ZNF711 (ZFX family zinc finger ZNF711)
- AGPAT3 (1-acylglycerol-3-phosphate O-acyltransferase 3)
- DCTN4 (dynactin subunit 4)
- GOLIM4 (golgi integral membrane protein 4)
- ZFP90 (ZFP90 zinc finger protein)
- SUFU (SUFU negative regulator of hedgehog signaling)
- ZNF850 (zinc finger protein 850)
- TRIO (trio Rho guanine nucleotide exchange factor)
- CCDC110 (coiled-coil domain containing 110)
- ALG2 (ALG2 alpha-1,3/1,6-mannosyltransferase)
- KLHL15 (kelch like family member 15)
